nicotinate transmembrane transporter activity
Schizosaccharomyces pombe, Gene Ontology annotations

Enables the transfer of nicotinate from one side of a membrane to the other.

Identifier: GO:0090416
Parent terms: is a monocarboxylic acid transmembrane transporter activity
Aspect: molecular function
Evidence codes: ISO sequence orthology

Genes annotated directly: enables, ISO (4):
- SPOM_SPAC1039.04 (carboxylic acid transmembrane transporter)
- SPOM_SPAC11D3.18C (carboxylic acid transmembrane transporter)
- SPOM_SPBC1683.12 (nicotinic acid plasma membrane transporter)
- tna1 (nicotinic acid plasma membrane transporter)
